Organism: Homo sapiens
Source: Rat Genome Database disease ontology annotations
Further genes annotated only to more specific terms: 12150
Evidence codes: EXP inferred from experiment; ISO sequence orthology; ISS sequence or structural similarity

Genes annotated directly (5):
- TRPM2 (transient receptor potential cation channel subfamily M member 2): EXP from CTD PMID:39952379
- CYP19A1 (cytochrome P450 family 19 subfamily A member 1): EXP from CTD PMID:11985600
- PATL2 (PAT1 homolog 2): ISS from MouseDO
- CGA (glycoprotein hormones, alpha polypeptide): EXP from CTD PMID:20146381
- CD40LG (CD40 ligand): treatment, ISO PMID:12574329

Disease: ovarian disease
A female reproductive system disease that is located in the ovary.
Identifier: DOID:1100
Synonyms: ovarian diseases
Parent terms: is a gonadal disease; is a Adnexal Diseases
Child terms with annotated genes: leukoencephalopathy with vanishing white matter (8); progressive leukoencephalopathy with ovarian failure (1); acromesomelic dysplasia 3 (1); ovarian dysfunction (194); anovulation (1); ovarian cyst (226); ovarian hyperstimulation syndrome (9); Ovarian Neoplasms (12047); Ovary Reperfusion Injury (6); Primary Ovarian Failure (160)
